Organism: Homo sapiens
Source: ChEA3 tissue library, heart
Content: genes co-expressed with the factor in samples of this tissue

Co-expressed genes (300):
KIF22, FOXA3, FGFR4, KCNK5, VRTN, ZIC3, ADGRG5, TMEFF1, SBK1, KDF1, TTLL6, NCAN, CD24, NKX1-2, SNRPA, KIF21B, NUDT10, GPC2, GPRIN2, KCNQ2, PLP1, FBN3, SELENOV, FOXH1, RCOR2,
IGLON5, PHF21B, HMGB3, SALL4, L1TD1, FBL, DENND1C, LPAR2, LSM2, EPHX3, DISP3, KIF5C, TERT, LIN28A, C2CD4C, TMEM125, CDCA5, RAD54L, SULT4A1, GABRQ, HPCAL4, DEPDC1B, SYNDIG1L, TMPRSS2, ST8SIA3,
PASK, CENPH, P2RX2, PSRC1, LSR, GUCY2D, CLDN6, LMTK3, NKAIN1, GAL3ST1, MATK, TUBB, PROKR1, TCERG1L, INAVA, SLC35F3, CELSR3, SINHCAF, SARS2, CRIPTO, UGT3A2, CBLC, COL9A2, PSIP1, PSKH2,
RP11-298I3.5, PDE9A, CRABP1, PIMREG, GRIK5, SEPHS1, CDC20, ESRP1, DLGAP5, RPS6KA1, YBX2, RNASEH2A, RCC2, NASP, HNRNPA1, AP1M2, TESMIN, ORC1, SPMIP5, RAB39A, HESX1, UNG, CLDN3, MYBL2, MAP3K9,
SALL3, UBE2C, FRAT2, CDCA7, C16orf96, WDHD1, UNC5D, HSP90AB1, GLDC, DDX11, EIF4E1B, SPINK2, TMEM141, SPAG5, SALL2, CARMIL2, EPHA1, RMI2, MCM7, MTFP1, SLC5A6, TEDC2, GAD1, CA11, NELL2,
MSH2, PRR35, MAP7, ZFP42, PKMYT1, RP6-24A23.6, NUDT1, KLHDC7A, MSH6, CNTNAP2, TUBB4A, TMEM132D, RASSF10, NIPSNAP1, SNRPA1, ZNF48, LIG1, KRTCAP3, AUNIP, RTN4R, SEPTIN3, KIFC1, CAMSAP3, BUB1B, LMNB1,
CHTF18, ARHGAP19, HSPE1, TOMM6, NUP210, CECR2, NLRP2, PLPPR3, MCM2, LHFPL1, CACNA2D2, TEAD2, ZNF589, SSC4D, BCL2L12, GNG4, NPM1, FGFR3, MAD2L2, KIF2C, TCF3, USP44, PAICS, PDZD4, RHOV,
KREMEN2, ZBTB9, NRM, DSG2, TRIM28, PRKCG, NLN, ZNF649, CRYBG2, FOXI3, DRAXIN, ARHGEF16, PIF1, BOD1, MT-CO3, TIMELESS, OVOL2, HMBS, PFAS, RPLP0, RNF44, KDM1A, RP5-862P8.2, RND2, FOXI2,
MTF2, LARGE2, LHFPL4, HLA-DOA, HTR2C, FANCI, SYT6, HNRNPA2B1, ESRP2, C1QBP, MACROH2A2, RP11-40A7.2, FA2H, CHEK2, GABRA3, SNRPB, TRAPPC6A, CDC25A, TGIF2, CRB3, PDCD2L, CKMT1A, MTA3, HAPLN4, CDCA8,
RAB38, NCAPG2, CDC20P1, NUTM1, THOC6, ZAP70, EXOSC7, PPAT, IGSF21, CDC25C, RPL24, ALPL, CRABP2, JAKMIP2, RPS18, DNA2, ZIC2, SPOUT1, RAB25, C11orf98, PLK1, GSTZ1, SRSF7, SEMA6A, GPR143,
PTPRZ1, ZSCAN21, CCNB2, VANGL2, LYPLA2, TRAF2, SSRP1, ZDHHC22, RP11-369G6.2, CPLX2, FANCD2, MRPL11, KEL, GRHL3, GYG2, GUCA1A, KDM2B, VASH2, RP11-864N7.2, GTPBP3, FZD7, CCNJL, PRSS8, PALM3, C1orf94,
PTMA, CENPV, TEX19, PGGHG, CHST9, B3GAT1, LSM4, ZNF581, FGFR1, LFNG, MYCN, CD164L2, CERS1, NONO, CEP72, GSDMC, EPCAM, CHRNA3, RIT2, RPS17, GGCT, RUVBL1, ECEL1, ALYREF, NMU

Transcription factor: MYT1 (myelin transcription factor 1)
